GO term: structural constituent of cell wall
Species: Nakaseomyces glabratus CBS 138
Database: Gene Ontology annotations
Description: The action of a molecule that contributes to the structural integrity of a cell wall.
Identifier: GO:0005199
Parent terms: is a structural molecule activity
Aspect: molecular function
Evidence codes: IEA electronic annotation; IMP mutant phenotype

Genes annotated directly (6):
- TIR1 (SRP1/TIP1 family protein): enables, IMP PMID:39601558; IEA
- TIR2 (SRP1/TIP1 family protein): enables, IMP PMID:39601558
- TIR3 (Tir3p): enables, IMP PMID:39601558
- TIR4: enables, IMP PMID:39601558
- TIR5: enables, IMP PMID:39601558; IEA
- TIR6: enables, IMP PMID:39601558

Genes annotated directly: enables, IEA (5):
- PIR4
- PIR1 (PIR1)
- CAGL0J01463g
- CAGL0M03773g
- CAGL0I06644g
